Factor: C08G9.2 (uncharacterized protein)
Species: Caenorhabditis elegans
Database: GTRD 18.06
Method: at least one ChIP-seq meta-cluster of the factor in the promoter, -1000 to +100 bp from the transcription start site

Bound genes (258):
F26G1.1 nasp-2 micu-3 mrpl-18 let-630 smc-3 T19B4.9 F09E5.18 scc-2 hsp-90 C13G3.8 tag-124 ecps-1 npp-6 F08B6.1 Y54E10A.10 supr-1 F44E2.8 T03F7.8 rps-23 Y38H8A.10 W04C9.4 bop-1 exoc-7 K01G5.10
cyn-10 T27A3.9 21ur-13444 sco-1 C04G6.12 Y49F6B.8 mtx-1 T13C5.6 taf-12 rbbp-5 set-2 eel-1 adm-4 K10D2.5 ekl-6 F09E5.11 nrde-2 dpm-3 C42D8.t1 F56G4.6 W02H5.2 akap-17A algn-14 rps-24 mys-1
T06C12.16 F25H9.7 cyn-4 mex-1 sluh-7 mrps-35 sup-35 C53B4.3 Y32B12B.4 mog-3 C42D8.14 exos-9 F40F11.3 eif-4A3 srdf-3 H09I01.4 W03H9.2 coa-3 K11H12.8 Y48A6C.4 M01F1.9 T13F2.6 C27H5.9 intk-1 W02H5.17
cdc-73 Y106G6H.16 rom-4 atx-2 uncp-18 dnj-28 F59C6.15 pinn-1 F44E2.9 wshc-4 C07H6.2 tasp-1 C46C2.8 ttb-1 vps-20 Y75B8A.31 F15G9.t2 ppcd-1 M02F4.t2 dhs-1 mppb-1 F01D4.5 F38G1.t2 tufm-2 R12C12.8
pqbp-1.2 cav-2 C54C6.9 gly-5 W02H5.11 rpl-35 Y34D9A.3 ufd-3 F13A7.14 mib-1 T19B4.8 T14B4.3 dhhc-4 ZK994.7 C45G9.2 hcp-6 ahsa-1 smu-2 rae-1 Y41D4A.6 rtcb-1 Y47D3A.1 pptr-2 C14F11.14 rpl-15
Y73B6BL.29 E02H1.1 VC5.2 F10E9.4 C01B10.9 hpr-9 wbp-4 cnk-1 Y62F5A.12 idhg-1 C50B6.3 mff-2 spcs-3 xnd-1 ears-2 anr-58 T07F10.3 C01G10.9 sna-2 C01G10.10 K11H12.12 F15G9.t1 F28D1.13 atad-3 F15G9.8
C45G9.11 M02B7.2 C47E8.4 F29A7.3 W09B6.4 npp-8 chaf-2 T27A3.12 thoc-5 cest-5.1 sas-4 linc-153 glel-1 pola-1 mlcd-1 cpn-3 bag-1 H09I01.2 F10E9.11 21ur-8401 fce-2 pifk-1A cwf-19L1 T03F7.14 twk-5
C13G3.6 Y46E12BL.2 W03C9.9 rpl-37A sws-1 Y49F6B.2 duo-3 B0024.11 R01H5.2 cpsf-1 F10E9.5 Y71G12B.30 pfd-5 C51F7.3 copz-1 mrps-28 mog-4 mrt-2 calu-2 lig-4 tpp-2 cept-2 ldp-1 eas-1 bmy-1
xpo-7 ced-5 lron-10 W03C9.5 eif-3.B Y41D4A.4 gna-1 fubl-2 emb-1 B0334.12 eif-3.E gly-9 eif-3.I bir-1 F53E10.6 C51F7.4 T02E1.9 ZK265.10 zfr-1 Y38E10A.22 ttll-4 edc-4 F35D11.4 C01G10.7 exos-8
Y38E10A.24 phka-1 21ur-6245 M02F4.t1 spd-5 pph-4.1 prp-19 spd-1 21ur-13979 R01H5.t1 K12H4.5 rab-7 F59C6.18 K11H12.13 B0511.17 dnj-12 F59C6.19 plrg-1 ZK994.t2 madf-11 mtcu-2 Y43F8C.22 hda-11 spgt-1 ska-1
F10E9.7 Y38E10A.t1 sre-23 spe-36 C49A9.10 F29A7.6 spe-48 col-71
